resmethrin
Homo sapiens, DSigDB

Evidence: PubChem bioassay activity

Targets (6):
- AR (androgen receptor): Ratio Potency (uM) 48.9123 uM
- HSPB1 (heat shock protein family B (small) member 1): Ratio Potency (uM) 57.0276 uM
- NFE2L2 (NFE2 like bZIP transcription factor 2): Ratio Potency (uM) 28.3454 uM; Potency 30.6067 uM; Potency 54.5381 uM; Potency 61.1306 uM
- NR1I2 (nuclear receptor subfamily 1 group I member 2): Potency 44.6684 uM
- NR3C1 (nuclear receptor subfamily 3 group C member 1): Potency 21.8483 uM
- PPARG (peroxisome proliferator activated receptor gamma)
